Organism: Gallus gallus
Source: Gene Ontology annotations
Aspect: molecular function
Evidence codes: IEA electronic annotation

Genes annotated directly (1):
- CXCR4: enables, IEA

GO term: C-X-C motif chemokine 12 receptor activity
Combining with the C-X-C motif chemokine 12 (CXCL12) and transmitting the signal from one side of the membrane to the other to initiate a change in cell activity.
Identifier: GO:0038147
Synonyms: CXCL12 receptor activity; stromal cell-derived factor-1 receptor activity
Parent terms: is a C-X-C chemokine receptor activity
